Organism: Caenorhabditis elegans
Source: Alliance of Genome Resources disease annotations
Evidence codes: IEA electronic annotation

Associated genes (3):
- acn-1 (Inactive angiotensin-converting enzyme-related protein): implicated via orthology, IEA based on ACE (Hsa), ACE2 (Hsa)
- F55C10.5 (Protein phosphatase 1 regulatory subunit 14B): implicated via orthology, IEA based on Ppp1r14c (Mmu)
- let-23 (Receptor tyrosine-protein kinase let-23;receptor protein-tyrosine kinase): implicated via orthology, IEA based on Egfr (Mmu)

Further genes annotated to more specific terms (44):
- W01C8.5 (DM13 domain-containing protein)
- C32B5.7 (Peptidase C1A papain C-terminal domain-containing protein)
- tnt-3 (TropoNin T;Troponin T)
- C05C9.1 (BPI2 domain-containing protein)
- lev-9 (Protein lev-9)
- glb-14 (Globin domain-containing protein)
- dpf-1 (Dipeptidyl peptidase family member 1)
- ftn-1 (Ferritin)
- cpl-1 (Cathepsin L-like)
- asp-4 (Aspartic protease 4)
- B0205.4 (L-Fucosyltransferase)
- srp-8 (Serpin domain-containing protein)
- tsp-6 (Tetraspanin)
- lec-7 (putative galaptin lec-7)
- F49F1.11 (Galectin)
- tnt-2 (Troponin T)
- F49F1.9 (Galectin)
- nhr-48 (Nuclear hormone receptor family member nhr-48;Nuclear receptor domain-containing protein)
- srp-2 (Serpin domain-containing protein)
- mup-2 (Troponin T)
- lec-6 (Galectin)
- ftn-2 (Ferritin)
- daf-12 (Nuclear hormone receptor HR3;Nuclear hormone receptor family member daf-12)
- T19C3.5 (LBP/BPI/CETP family protein)
- C06G1.1 (Lipid-binding serum glycoprotein C-terminal domain-containing protein)
- srp-7 (Serpin domain-containing protein)
- glb-34 (Globin domain-containing protein)
- F49B2.6 (Aminopeptidase)
- let-756 (Protein let-756)
- lec-9 (Galectin)
- tnt-4 (Troponin T, skeletal muscle)
- srp-6 (Serpin domain-containing protein)
- zmp-5 (Peptidase metallopeptidase domain-containing protein)
- sta-1 (Signal transducer and activator of transcription 1)
- ZC513.2 (Lipid-binding serum glycoprotein C-terminal domain-containing protein)
- F49F1.18 (Galectin)
- pvf-1 (Platelet-derived growth factor (PDGF) family profile domain-containing protein)
- F46A8.3 (Galectin)
- T15B7.1 (Fibrinogen C-terminal domain-containing protein)
- atf-2 (Transcription factor atf-2)
- lec-8 (putative galaptin lec-8)
- ced-3 (Cell death protein 3 subunit p17)
- pat-2 (Integrin alpha pat-2)
- lec-10 (Galectin)

Disease: Coronavirus infectious disease
A viral infectious disease that has material basis in Coronavirus.
Identifier: DOID:0080599
Synonyms: Coronavirus infection; Coronavirus Infections
Parent terms: is a Coronaviridae Infections
Child terms with annotated genes: COVID-19 (33); Middle East respiratory syndrome (1); long COVID (1); severe acute respiratory syndrome (14)
